late endosome to vacuole transport
Arabidopsis thaliana, Gene Ontology annotations

The directed movement of substances from late endosomes to the vacuole. In yeast, after transport to the prevacuolar compartment, endocytic content is delivered to the late endosome and on to the vacuole. This pathway is analogous to endosome to lysosome transport.

Identifier: GO:0045324
Parent terms: is a vacuolar transport; is a vesicle-mediated transport
Child terms with annotated genes: late endosome to vacuole transport via multivesicular body sorting pathway (26)
Aspect: biological process
Evidence codes: IBA biological aspect of ancestor; IDA direct assay; IEA electronic annotation; IGI genetic interaction; IMP mutant phenotype; TAS traceable author statement

Genes annotated directly (12):
- ARA7 (Ras-related small GTP-binding family protein): involved in, IMP PMID:24824487
- AT1G24560 (paramyosin): acts upstream of or within, IGI with VPS9A PMID:29749929; IGI with VAM3 PMID:29749929
- AT2G28390 (SAND family protein): involved in, IMP PMID:24824487
- BLOS1 (GCN5L1 family protein): involved in, TAS PMID:20971704
- GRV2 (DNAJ heat shock N-terminal domain-containing protein): involved in, IMP PMID:17293568
- KEG (protein kinases;ubiquitin-protein ligase): acts upstream of or within, IDA PMID:23192225 | involved in, IBA
- RAB7B (RAB GTPase homolog G3F): involved in, IMP PMID:24824487
- SNX2b (sorting nexin 2B): involved in, IMP PMID:19825596; IBA
- SYP21 (syntaxin of plants 21): acts upstream of or within, IMP PMID:16935987 | involved in, IEA
- VAM3 (Syntaxin/t-SNARE family protein): acts upstream of or within, IGI with AT1G24560 PMID:29749929 | involved in, IEA
- VPS15 (protein kinase family protein / WD-40 repeat family protein): involved in, IEA; IBA
- VPS9A (Vacuolar sorting protein 9 (VPS9) domain-containing protein): acts upstream of or within, IGI with AT1G24560 PMID:29749929

Genes annotated directly: involved in, IBA (9):
ATG6, SNX2a, VPS2.1, VPS2.2, VPS2.3, VPS24.1, VPS24.2, VPS46.1, VPS46.2

Further genes annotated to more specific terms (26):
AT1G15130, VPS60.1, SNF7.1, AMSH1, AMSH2, AT5G16880, VPS60.2, AT1G06210, AT2G38410, VPS20.2, VPS28-2, SNF7.2, AT3G31960, AT1G21380, VPS25, AT5G01760, AMSH3, VPS28-1, VPS20.1, AT3G08790, AT5G04920, VPS22, AT4G32760, EXT-like, AT1G76970,
AT5G63640
